Organism: Homo sapiens
Source: Harmonizome dataset TISSUES Curated Tissue Protein Expression Evidence Scores
Set type: tissue
Association: protein-tissue associations by integrating evidence from manual literature curation
Measurement: association by literature curation

Genes (629):
OSTC, CCDC59, RPL36, RTN4, HUWE1, GSKIP, NME6, NACA, ATRAID, CCL23, APOL2, NDUFB10, AATF, CHST1, OSER1, CLEC7A, OSTF1, GLT8D1, BMAL2, FBXO9, TRAPPC2L, GFI1B, PGR, SUPV3L1, C2orf15,
SEC23IP, THYN1, SMOC2, ARL4A, ANAPC11, KCTD10, MMADHC, TBXA2R, SCARF1, OTOGL, TNFAIP1, KIF20A, ADGRE1, PTPRG, EXO5, APOL3, STYX, MPC1, SDR42E1, EMCN, PUM1, FN1, POGLUT2, WDR26, AEBP1,
ANGPT4, TBCK, SAMD1, CD320, SPRY4, HSDL2, SF3A2, EIF2A, MORF4, NDUFAF4, DYNLRB1, MRPL22, HYPK, SMAD7, OTOG, HHIP, COA3, MRPL37, MRPL51, CSRP2, ABI1, ZNF571, RAB23, CLCN6, COPB1,
TCTN1, APOM, GMFG, SAE1, MYEF2, RIPK3, COMMD6, SPTAN1, AUP1, INTS4, PAIP2, SSR2, PGAP6, ZNF254, BTD, ABCB7, ATRIP, TAGLN, TMEM69, CNIH1, ENSA, DGKZ, TBC1D8B, EVI2B, CDK5RAP3,
NACA3P, TFIP11, LTN1, DAPP1, COX7A2, RFXANK, VCL, MYL9, RPA1, SLC60A2, NDST1, TRAPPC4, SRRM2, GFM2, CYP27A1, VIRMA, PPIF, ANGPTL4, TCEANC, ZNF581, POP5, ARF6, CTBP2, CCN2, ATP5MF,
ADD2, MRPL27, INPP5F, ZNF326, NDUFB8, CCND3, NDUFA7, TECR, ERG28, EIF3L, NDOR1, AFF4, CTNNBL1, KLHDC1, GPSM3, PROM1, DIMT1, PDE4D, HBA2, SHROOM3, YIPF5, ANTXR2, OTUB1, NSUN3, SWAP70,
SCFD2, VDAC3, ZNF419, POMP, FGF5, AGER, RNF181, MTFP1, GSTM1, AMZ2, HEXIM1, STXBP6, STAC, CCDC167, TACC2, MTTP, HM13, ENOPH1, NHP2, RPL5, PHF10, RBM22, PPHLN1, FUCA1, CD68,
EIF6, TESPA1, LIPG, CD300A, KCNMB1, ZNF71, MMP9, TNFRSF25, HACL1, ABHD18, ANXA2, CYP26B1, SNN, TWSG1, EIF3K, CTDSPL2, TNFAIP2, PDZD11, CALD1, SELENOK, MRPL1, E2F6, MRPL42, SEC22B, CSGALNACT2,
JAM2, MTCH2, MED4, APP, MRPL18, RTCB, AOAH, ZC3HC1, RRP36, UBAC1, LAT2, TMEM59, NOP58, CD109, VPS26A, GOLGA7, TDRKH, ECE1, SUCNR1, VCAM1, NIP7, DPH5, VOPP1, IRAK2, LUC7L2,
C1GALT1C1, RABGAP1, PIGP, ZC3H7A, TMEM138, UBE2J1, PIGY, MTM1, ING3, MRPL33, TYROBP, PNRC2, TRMT1L, CHST2, PFDN2, ICAM2, FGD6, HACD3, RPL26L1, SCFD1, SLC13A4, SETD2, ELP5, DROSHA, A2M,
MRPL32, CDCA8, TRIAP1, FXYD5, P4HA3, LYPLA1, SLMAP, IL33, MRPS24, ITGA11, TCEAL3, SPAG7, PSMA7, PDGFD, COQ9, ADGRG6, XRCC5, MCCC1, S1PR1, CCRL2, LRP10, METTL2A, APBB2, CD84, MMP10,
SECISBP2L, FOSL1, DDAH2, BAZ1A, FLVCR2, LIPA, UQCR10, TMEM14C, MED11, RIPK2, TMEM216, PPA2, ARHGAP17, PMPCB, ZNF385A, SSU72, UFC1, VCAN, ARHGAP25, P2RX7, CDH5, MED6, NOP16, TCERG1, SCAMP1,
PPP3CC, VKORC1, MSTO1, HRH4, CCT5, PPP4R3A, FBN2, CNIH4, GOSR1, RCL1, TBC1D7, SIGLEC15, GSTK1, ACE, ORMDL2, AHSA1, PARP6, MXD3, TJP2, PDSS1, CDK5RAP1, ALAS2, PPBP, RPRD2, KLF12,
HERC6, IFT25, TMEM126B, MMRN1, CFLAR, ATP5MG, CLDND1, HILPDA, SELE, AHSP, RANBP1, PGM2, USP16, AASDH, LAMTOR2, EIF4E2, TRPV4, CARD8, MINDY3, TMEM9, TGM2, MACROH2A1, COX16, CLCN5, VPS4B,
SCIMP, NUDT5, C1QTNF3, PLOD2, CHMP5, PLCD1, WDR41, KLHDC3, NOTCH1, FADD, BABAM1, DCBLD2, CXCR3, DCPS, ERGIC2, JTB, ADAMTS1, VAMP5, GNS, GATB, NDRG1, SEC61G, FOSL2, ZMYM5, TMEM106A,
ITGA10, ZCCHC17, RIPK1, MRPS18B, IMPA1, TIMM21, ADH1B, ARNT, COQ5, NDUFB1, PLA2G2D, BRF2, KCNIP2, NOB1, TWF2, RASD2, KCNMA1, PLEKHA8P1, PNISR, MSRB1, TMEM230, GLB1L2, VIM, CIAO2B, FOCAD,
TIMM17B, TRAT1, VTA1, HAVCR2, JKAMP, CRYGS, GATA2, YWHAG, ATP7A, ORMDL1, UNC50, LTAP1, BZW2, AHCY, NDUFA2, AASDHPPT, PTGS2, EGLN3, CLCN3, CKLF, IL12RB1, GPHRB, LIN37, NCF2, ITM2A,
TBC1D8, USP39, NFXL1, MTRES1, PTAFR, GPBP1, MKRN2, ZDHHC17, ZRANB1, CRISPLD1, UBE2E3, ADH1A, FLNB, NDUFS5, INIP, CHMP4A, ATP13A3, SKIL, SMTN, ANAPC15, FMC1, CNN1, CFAP263, ARL6IP5, ALG5,
ASF1A, NDUFB2, TSC22D3, TRAPPC6A, AKAP12, SLC2A5, MS4A6A, ESM1, TXNDC17, GINS2, SERF2, FARS2, ENO1, NDUFB9, GNG5, PTX3, ARMCX1, PTPN6, SIRPB2, DNAJC13, JAG1, POGK, PSMC6, ZNF580, CDH13,
CNPY3, GRHPR, EGLN1, HBA1, ATP5PD, RARG, THBS1, STOML2, CCL18, LAMC1, STOML1, KLF6, ZNF713, DGKE, SCPEP1, RORA, CXXC5, SLC40A1, SPOP, PGD, GPHRA, DDX27, MRPS23, PLXDC1, DOCK5,
OSTM1, SPHAR, EEF1E1, TRNT1, PPP1R14A, SMIM24, SARNP, MAGOH, IFITM3, MRPS28, CLCN2, DCAF13, IDS, TRMO, FOXP1, TMEM204, AKT1S1, MRPS7, MTERF4, TMEM258, PGS1, ITGA2, UXT, SPCS1, DYNC1LI1,
TRMT112, MCOLN1, COG6, DENND1A, PRKAA1, MARCHF2, RANGRF, COPZ1, CTHRC1, TSC2, CDC5L, MRPS17, VEGFA, NSFL1C, RBM8A, EIF3M, IPO9, POLI, MPDU1, PLCG1, STX5, VNN1, SARAF, SAMD9, SDCCAG8,
FKBP5, BTK, PARP9, DNAJB6, NDUFC1, SMC3, GNPDA2, VWF, SON, NSMCE1, ATP5MJ, NDUFC2, SUMO2, PTGIS, MCAM, SLC14A1, PROCR, HIKESHI, FIBP, NLRP3, FLOT1, ANGPT2, CYP4X1, SUMO3, LAS1L,
PSMC4, RUVBL1, SLC7A7, FYB1, NOD1, MYL6, NT5C3A, FUT7, GCDH, RAN, PRKD2, HIGD1A, NOX4, ZCCHC7, NDUFB6, ABCF3, PHLDB2, NDUFA3, HERPUD1, MS4A7, DNAJC8, NELFCD, ZNF706, ITGAV, CD300LF,
ERN1, ATP6V1G1, PPP1R15A, NUCB1, PRPF40A, MRPL48, POLR1C, MYLK, DPP8, TBCA, PLTP, DDOST, CNOT2, EMC4, ZNF211, MRPL38, FZD5, GP1BA, CYLD, ATP6AP2, NIPSNAP3A, CSTF2T, SSBP3-AS1, ANP32E, ARL1,
FARSB, ZC3H15, SCD5, MYD88

Set: vascular system
The vessels of the body, especially the blood vessels. (BRENDA Tissue and Enzyme Source Ontology, BTO_0001085)
